# Myoclonic Absence Epilepsy

Organism: Homo sapiens
Source: DisGeNET, all sources
Class: Disease or Syndrome

Score 0.3 or more (8):
- PMP22 (peripheral myelin protein 22)
- POMC (proopiomelanocortin)
- SCN1A (sodium voltage-gated channel alpha subunit 1)
- SCN9A (sodium voltage-gated channel alpha subunit 9)
- STXBP1 (syntaxin binding protein 1)
- RAPGEF2 (Rap guanine nucleotide exchange factor 2)
- TNRC6A (trinucleotide repeat containing adaptor 6A)
- SAMD12 (sterile alpha motif domain containing 12)

Score below 0.1, mostly text-mined (2):
SLC2A1, SYNGAP1

UMLS: C0393703
